indusium griseum
Mus musculus, Alliance of Genome Resources curated wild-type expression

Identifier: EMAPA:35430
Parent terms: part of allocortex
Aspect: anatomical structure

Genes expressed here (19):
- Slit1 (slit guidance ligand 1): (TS24, RNA in situ) PMID:22349628
- Elmo2 (engulfment and cell motility 2): (TS28, RNA in situ) PMID:31521773
- Slc29a4 (solute carrier family 29 (nucleoside transporters), member 4): (TS28, immunohistochemistry) PMID:17408864
- Pcdh1 (protocadherin 1): (TS28, RNA in situ) PMID:18729229
- Ephb2 (Eph receptor B2): (TS26, immunohistochemistry) PMID:19515977
- Nr3c2 (nuclear receptor subfamily 3, group C, member 2): (TS27, immunohistochemistry) PMID:11338179; (TS24, immunohistochemistry) PMID:11338179; 1 more
- Adam11 (a disintegrin and metallopeptidase domain 11): (TS28, RNA in situ) PMID:12088751
- Slit3 (slit guidance ligand 3): (TS24, RNA in situ) PMID:22349628
- Dmrtb1 (DMRT-like family B with proline-rich C-terminal, 1): (TS26, RNA in situ) PMID:41630050
- Zbtb20 (zinc finger and BTB domain containing 20): (TS26, immunohistochemistry) PMID:11744704
- Cygb (cytoglobin): (TS28, RNA in situ) PMID:16899760
- Robo2 (roundabout guidance receptor 2): (TS24, RNA in situ) PMID:22349628
- Tbr1 (T-box brain transcription factor 1): (TS28, RNA in situ) PMID:7619531
- Robo1 (roundabout guidance receptor 1): (TS24, RNA in situ) PMID:22349628
- Gfap (glial fibrillary acidic protein): (TS24, immunohistochemistry) PMID:22349628; (TS24, immunohistochemistry) PMID:19515977; 8 more
- Slc1a3 (solute carrier family 1 (glial high affinity glutamate transporter), member 3): (TS25, immunohistochemistry) PMID:22349628
- Epha5 (Eph receptor A5): (TS25, RNA in situ) PMID:9221918; (TS28, RNA in situ) PMID:9221918; 2 more
- Med1 (mediator complex subunit 1): (TS28, RNA in situ) PMID:12270043
- Slit2 (slit guidance ligand 2): (TS25, RNA in situ) PMID:22349628; (TS25, RNA in situ) PMID:11306627; 1 more
